Organism: Rattus norvegicus
Source: Reactome, Enrichment Map gene sets
Note: members projected from human orthologs

Genes (56):
- Bak1 (BCL2-antagonist/killer 1)
- Bax (BCL2 associated X, apoptosis regulator)
- Birc2 (baculoviral IAP repeat-containing 2)
- Birc3 (baculoviral IAP repeat-containing 3)
- Casp1 (caspase 1)
- Casp3 (caspase 3)
- Casp8 (caspase 8)
- Cdc37 (cell division cycle 37, HSP90 cochaperone)
- Cflar (CASP8 and FADD-like apoptosis regulator)
- Chmp2a (charged multivesicular body protein 2A)
- Chmp2b (charged multivesicular body protein 2B)
- Chmp3 (charged multivesicular body protein 3)
- Chmp4b (charged multivesicular body protein 4B)
- Chmp4c (charged multivesicular body protein 4C)
- Chmp6 (charged multivesicular body protein 6)
- Chmp7 (charged multivesicular body protein 7)
- Cycs (cytochrome c, somatic)
- Cycsl2 (cytochrome c, somatic like 2)
- Cycsl3 (cytochrome c, somatic like 3)
- Elane (elastase, neutrophil expressed)
- Fadd (Fas associated via death domain)
- Fas (Fas cell surface death receptor)
- Faslg (Fas ligand)
- Flot1 (flotillin 1)
- Flot2 (flotillin 2)
- Gsdmd (gasdermin D)
- Gsdme (gasdermin E)
- Gzmb (granzyme B)
- Hmgb1 (high mobility group box 1)
- Hmgb1l1 (high mobility group box 1 like 1)
- Hmgb1l2 (high mobility group box 1 like 2)
- Hsp90aa1 (heat shock protein 90 alpha family class A member 1)
- Il18 (interleukin 18)
- Il1a (interleukin 1 alpha)
- Il1b (interleukin 1 beta)
- Itch (itchy E3 ubiquitin protein ligase)
- LOC134483981 (high mobility group protein B1-like)
- Mlkl (mixed lineage kinase domain like pseudokinase)
- Ogt (O-linked N-acetylglucosamine (GlcNAc) transferase)
- Pdcd6ip (programmed cell death 6 interacting protein)
- Peli1 (pellino E3 ubiquitin protein ligase 1)
- Prkn (parkin RBR E3 ubiquitin protein ligase)
- Ripk1 (receptor interacting serine/threonine kinase 1)
- Ripk3 (receptor-interacting serine-threonine kinase 3)
- Rps27a (ribosomal protein S27a)
- Sdcbp (syndecan binding protein)
- Stub1 (STIP1 homology and U-box containing protein 1)
- Tnfrsf10b (TNF receptor superfamily member 10b)
- Tnfsf10 (TNF superfamily member 10)
- Tradd (TNFRSF1A-associated via death domain)
- Traf2 (Tnf receptor-associated factor 2)
- Ubb (ubiquitin B)
- Ubbl1 (ubiquitin B like 1)
- Ubc (ubiquitin C)
- Ube2l3 (ubiquitin-conjugating enzyme E2L 3)
- Xiap (X-linked inhibitor of apoptosis)

Pathway: Regulated Necrosis
Identifier: R-RNO-5218859.1
